Organism: Homo sapiens
Source: miEAA, miRWalk Diseases mature

microRNAs (14):
hsa-miR-181a-5p, hsa-miR-34a-5p, hsa-miR-107, hsa-miR-16-5p, hsa-miR-34c-5p, hsa-miR-29b-3p, hsa-miR-320a-3p, hsa-miR-143-3p, hsa-miR-106b-5p, hsa-miR-424-5p, hsa-miR-34b-3p, hsa-miR-122-5p, hsa-miR-181b-5p, hsa-miR-15a-5p

microRNA set: Leukemia Lymphocytic Chronic B-Cell
